Organism: Homo sapiens
Source: Rat Genome Database Pathway Ontology annotations
Evidence codes: ISO sequence orthology; TAS traceable author statement

Genes annotated directly (9):
- SLC31A1 (solute carrier family 31 member 1): TAS PMID:22796517; ISO PMID:23123662
- HMGB1 (high mobility group box 1): TAS PMID:20046924
- ATP7A (ATPase copper transporting alpha): TAS PMID:22796517
- ATP7B (ATPase copper transporting beta): TAS PMID:22796517
- TBP (TATA-box binding protein): TAS PMID:20046924
- YBX1 (Y-box binding protein 1): TAS PMID:20046924
- UBTF (upstream binding transcription factor): TAS PMID:20046924
- SSRP1 (structure specific recognition protein 1): TAS PMID:20046924
- ATOX1 (antioxidant 1 copper chaperone): TAS PMID:23936210

Pathway: cisplatin drug pathway
The pharmacokinetics/pharmacodynamics of cisplatin, a platinum (Pt) containing drug widely used in the treatment of solid tumors. Cisplatin is the most potent of such drugs, it si also the one with the strongest toxic side effects. Nephorotoxicity and ototoxicity are among the primary toxic side effects. Genetic variations can result in changes in drug availability and can cause differences in the response of the organism to the drug.
Identifier: PW:0001508
Parent terms: is a platinum (Pt) containing drug pathway
